Organism: Aspergillus nidulans FGSC A4
Source: Gene Ontology annotations
Aspect: cellular component
Evidence codes: IBA biological aspect of ancestor; IEA electronic annotation

Genes annotated directly (2):
- ANIA_00417: part of, IBA; IEA
- ANIA_07721: part of, IBA; IEA

GO term: Sec61 translocon complex
A translocon complex that contains a core heterotrimer of conserved alpha, beta and gamma subunits, and may contain additional proteins (translocon-associated proteins or TRAPs); in budding yeast the core proteins are Sec61p, Sbh1p, and Sss1p. The Sec61 translocon complex functions in cotranslational and posttranslational translocation events.
Identifier: GO:0005784
Parent terms: is a translocon complex
